microRNA set: negative regulation of cellular respiration
Species: Homo sapiens
Database: miEAA, miRPathDB GO Biological process mature

microRNAs (2):
- hsa-miR-16-5p
- hsa-miR-424-5p
